# protein localization to Golgi apparatus

Organism: Candida dubliniensis CD36
Source: Gene Ontology annotations
Aspect: biological process
Evidence codes: IEA electronic annotation

A process in which a protein is transported to, or maintained in, a location within the Golgi apparatus.

Genes annotated directly (1):
- CD36_16800 (uncharacterized protein): acts upstream of or within, IEA

Identifier: GO:0034067
Synonyms: protein localisation in Golgi apparatus; protein localization in Golgi apparatus
Parent terms: is a protein localization to organelle
